Organism: Homo sapiens
Source: Harmonizome dataset HMDB Metabolites of Enzymes
Set type: metabolite
Association: protein-metabolite associations by manual literature curation
Measurement: association by literature curation

Genes (34):
- CPT1A (carnitine palmitoyltransferase 1A)
- MTTP (microsomal triglyceride transfer protein)
- DGAT1 (diacylglycerol O-acyltransferase 1)
- MOGAT3 (monoacylglycerol O-acyltransferase 3)
- MGLL (monoglyceride lipase)
- MOGAT1 (monoacylglycerol O-acyltransferase 1)
- PNLIP (pancreatic lipase)
- CEL (carboxyl ester lipase)
- SLC27A1 (solute carrier family 27 member 1)
- APOA5 (apolipoprotein A5)
- LPL (lipoprotein lipase)
- APOA1 (apolipoprotein A1)
- PNLIPRP1 (pancreatic lipase related protein 1)
- LIPF (lipase F, gastric type)
- PNPLA3 (patatin like domain 3, 1-acylglycerol-3-phosphate O-acyltransferase)
- DGAT2 (diacylglycerol O-acyltransferase 2)
- LIPA (lipase A, lysosomal acid type)
- CPT2 (carnitine palmitoyltransferase 2)
- CPT1B (carnitine palmitoyltransferase 1B)
- CETP (cholesteryl ester transfer protein)
- PLB1 (phospholipase B1)
- APOE (apolipoprotein E)
- PNPLA4 (patatin like domain 4, phospholipase and triacylglycerol lipase)
- LIPG (lipase G, endothelial type)
- P4HB (prolyl 4-hydroxylase subunit beta)
- PNLIPRP2 (pancreatic lipase related protein 2 (gene/pseudogene))
- APOA4 (apolipoprotein A4)
- APOC3 (apolipoprotein C3)
- CES1 (carboxylesterase 1)
- LIPC (lipase C, hepatic type)
- CD36 (CD36 molecule (CD36 blood group))
- LIPE (lipase E, hormone sensitive type)
- APOB (apolipoprotein B)
- MOGAT2 (monoacylglycerol O-acyltransferase 2)

Gene set: TG(20:4(5Z,8Z,11Z,14Z)/18:4(6Z,9Z,12Z,15Z)/o-18:0)
Link: http://www.hmdb.ca/metabolites/HMDB54286
